Extremely elevated creatine kinase
Homo sapiens, Human Phenotype Ontology gene annotations

An increased creatine kinase level more than 50X above the upper normal level.

Identifier: HP:0030235
Synonyms: Extremely elevated CPK; Extremely elevated creatine phosphokinase; Extremely elevated phospho-CK serum level; Extremely elevated serum CK level; Extremely high CPK level
Parent terms: is a Elevated circulating creatine kinase activity

Genes with this phenotype in their diseases (3):
- NEFL (neurofilament light chain): Autosomal dominant Charcot-Marie-Tooth disease type 2E (ORPHA:99939, frequent)
- MICU1 (mitochondrial calcium uptake 1): proximal myopathy with extrapyramidal signs (OMIM:615673, 1/1)
- FLNC (filamin C): Muscle filaminopathy (ORPHA:171445, very rare)
